subtelomeric heterochromatin formation
Xenopus laevis, Gene Ontology annotations

The compaction of chromatin into heterochromatin at the subtelomeric region.

Identifier: GO:0031509
Synonyms: chromatin silencing at telomere; heterochromatic silencing at telomere; subtelomeric heterochromatin assembly; subtelomeric silencing; telomere chromatin silencing; Telomere Position Effect
Parent terms: is a constitutive heterochromatin formation
Aspect: biological process
Evidence codes: IEA electronic annotation

Genes annotated directly (2):
- hat1.L (histone acetyltransferase 1 L homeolog): acts upstream of or within, IEA
- hat1.S (histone acetyltransferase 1 S homeolog): acts upstream of or within, IEA
